# Smyd1 (SET and MYND domain containing 1)

Organism: Mus musculus
Source: TFLink, small- and large-scale evidence

Targets (1):
Hand2
